vesicle docking (GO:0048278)
Saccharomyces cerevisiae, YeastEnrichr library GO Biological Process 2018

Set type: genes annotated to a Gene Ontology biological process

Genes (16):
VAM7, SSO1, VAM3, CCZ1, TLG1, SED5, MPC54, SSO2, SYN8, USO1, MON1, VPS33, SEC18, PEP12, TLG2, YPT1
